# absent vitelline blood vessels

Organism: Mus musculus (genes given as human orthologs)
Source: Harmonizome dataset MPO Gene-Phenotype Associations
Set type: phenotype
Association: gene-phenotype associations from phenotyping studies of knockout mice
Measurement: association by various assays depending on phenotype

absence of the vascular network that supplies the yolk sac (Mammalian Phenotype Ontology, MP_0001719)

Genes (58):
- ACVRL1 (activin A receptor like type 1)
- ARNT (aryl hydrocarbon receptor nuclear translocator)
- BMPR2 (bone morphogenetic protein receptor type 2)
- CCNF (cyclin F)
- CDH5 (cadherin 5)
- CREBBP (CREB binding lysine acetyltransferase)
- CRIPTO (cripto, EGF-CFC family member)
- CSK (C-terminal Src kinase)
- CTBP2 (C-terminal binding protein 2)
- DICER1 (dicer 1, ribonuclease III)
- DLL4 (delta like canonical Notch ligand 4)
- ENG (endoglin)
- ENPP2 (ectonucleotide pyrophosphatase/phosphodiesterase 2)
- ETS2 (ETS proto-oncogene 2, transcription factor)
- ETV2 (ETS variant transcription factor 2)
- ETV6 (ETS variant transcription factor 6)
- F2R (coagulation factor II thrombin receptor)
- F3 (coagulation factor III, tissue factor)
- FN1 (fibronectin 1)
- FOXF1 (forkhead box F1)
- FOXO1 (forkhead box O1)
- FURIN (furin, paired basic amino acid cleaving enzyme)
- GATA1 (GATA binding protein 1)
- GATA2 (GATA binding protein 2)
- GNA13 (G protein subunit alpha 13)
- HAND1 (heart and neural crest derivatives expressed 1)
- HAS2 (hyaluronan synthase 2)
- HSD17B12 (hydroxysteroid 17-beta dehydrogenase 12)
- HSD17B7 (hydroxysteroid 17-beta dehydrogenase 7)
- ILK (integrin linked kinase)
- KDM8 (lysine demethylase 8 (putative))
- KDR (kinase insert domain receptor)
- LEFTY2 (left-right determination factor 2)
- MAPK7 (mitogen-activated protein kinase 7)
- MPI (mannose phosphate isomerase)
- MYCN (MYCN proto-oncogene, bHLH transcription factor)
- MYL7 (myosin light chain 7)
- MYOCD (myocardin)
- NKX2-5 (NK2 homeobox 5)
- NOTCH1 (notch receptor 1)
- NPM1 (nucleophosmin 1)
- OSR1 (odd-skipped related transcription factor 1)
- OVOL2 (ovo like zinc finger 2)
- PLPP3 (phospholipid phosphatase 3)
- POFUT1 (protein O-fucosyltransferase 1)
- PPP3R1 (protein phosphatase 3 regulatory subunit B, alpha)
- PTK2 (protein tyrosine kinase 2)
- RAF1 (Raf-1 proto-oncogene, serine/threonine kinase)
- RAPGEF2 (Rap guanine nucleotide exchange factor 2)
- SLC8A1 (solute carrier family 8 member A1)
- SMAD5 (SMAD family member 5)
- STK11 (serine/threonine kinase 11)
- TAL1 (TAL bHLH transcription factor 1, erythroid differentiation factor)
- TBX3 (T-box transcription factor 3)
- TGFB1 (transforming growth factor beta 1)
- TGFBR1 (transforming growth factor beta receptor 1)
- TGFBR2 (transforming growth factor beta receptor 2)
- UBP1 (upstream binding protein 1)

Link: http://www.informatics.jax.org/searches/Phat.cgi?id=MP:0001719
